# phosphatidylinositol-5-phosphate binding

Organism: Homo sapiens
Source: Gene Ontology annotations
Aspect: molecular function
Evidence codes: IBA biological aspect of ancestor; IDA direct assay; IEA electronic annotation; IMP mutant phenotype; ISS sequence or structural similarity

Binding to phosphatidylinositol-5-phosphate, a derivative of phosphatidylinositol in which the inositol ring is phosphorylated at the 5' position.

Genes annotated directly (20):
- JPH2 (junctophilin 2): enables, IDA PMID:24001019
- LANCL2 (LanC like glutathione S-transferase 2): enables, IDA PMID:16979580
- OBSCN (obscurin, cytoskeletal calmodulin and titin-interacting RhoGEF): enables, IDA PMID:28826662
- PHLDA3 (pleckstrin homology like domain family A member 3): enables, IDA PMID:19203586
- PLA2G4A (phospholipase A2 group IVA): enables, IDA PMID:12672805
- PLA2G4E (phospholipase A2 group IVE): enables, ISS
- PLCZ1 (phospholipase C zeta 1): enables, IMP PMID:28270562
- PLEKHA5 (pleckstrin homology domain containing A5): enables, IBA; IEA
- PLEKHF1 (pleckstrin homology and FYVE domain containing 1): enables, IDA PMID:22115783
- RUBCNL (rubicon like autophagy enhancer): enables, IDA PMID:28306502
- SAP30L (SAP30 like): enables, IDA PMID:19015240; IDA PMID:26609676
- SESTD1 (SEC14 and spectrin domain containing 1): enables, IDA PMID:20164195; IBA
- SH3PXD2B (SH3 and PX domains 2B): enables, ISS; IEA
- SNX24 (sorting nexin 24): enables, IEA
- SNX3 (sorting nexin 3): enables, ISS
- SNX5 (sorting nexin 5): enables, IEA
- TOM1 (target of myb1 membrane trafficking protein): enables, IDA PMID:25588840
- VEPH1 (ventricular zone expressed PH domain containing 1): enables, IBA
- WASHC2C (WASH complex subunit 2C): enables, IDA PMID:20498093
- WIPI2 (WD repeat domain, phosphoinositide interacting 2): enables, IDA PMID:25578879

Identifier: GO:0010314
Parent terms: is a anion binding; is a phosphatidylinositol phosphate binding
